Relations of Homo sapiens SNCA in curated interaction databases, through Pathway Commons

SNCA interacts with A1BG (IntAct/BioGRID) [PMID 21900206]; AAK1 (BioGRID) [PMID 36634849]; AARSD1 (BioGRID) [PMID 36634849]; ABAT (BioGRID) [PMID 36634849]; ABCD3 (BioGRID) [PMID 36634849]; ABCF1 (BioGRID) [PMID 36634849]; ABHD12 (BioGRID) [PMID 36634849]; ABHD17C (IntAct) [PMID 32814053]; ABL1 (IntAct/BioGRID) [PMID 24412932, 27348587]; ACLY (BioGRID) [PMID 36634849]; ACSL3 (BioGRID) [PMID 36634849]; ACTA1 (BioGRID) [PMID 19553474]; ACTB (IntAct/BioGRID) [PMID 18331289, 18614564]; ACTG1 (BioGRID) [PMID 18614564]; ACTR1A (IntAct/BioGRID) [PMID 18614564]; ADAP2 (BioGRID) [PMID 18541383]; ADK (BioGRID) [PMID 36634849]; ADRB2 (IntAct/BioGRID) [PMID 28298427]; AFG2A (BioGRID) [PMID 36634849]; AHCTF1 (BioGRID) [PMID 36634849]; AHNAK (BioGRID) [PMID 36634849]; AIMP2 (BioGRID) [PMID 33177178]; AK1 (BioGRID) [PMID 36634849]; AKAP17A (IntAct/BioGRID) [PMID 26496610]; AKR1C2 (BioGRID) [PMID 36634849].
SNCA interacts with AKT1 (BioGRID) [PMID 21474915]; AMBRA1 (BioGRID) [PMID 27875637]; ANKRD13D (IntAct) [PMID 32814053]; ANXA1 (BioGRID) [PMID 36634849]; ANXA2 (BioGRID) [PMID 36634849]; ANXA6 (BioGRID) [PMID 17893145]; AP1B1 (BioGRID) [PMID 18614564]; AP2B1 (IntAct) [PMID 32814053]; AP2M1 (IntAct/BioGRID) [PMID 18614564, 36634849]; AP2S1 (BioGRID) [PMID 36634849]; AP3B1 (IntAct/BioGRID) [PMID 32814053, 36634849]; AP3B2 (BioGRID) [PMID 36634849]; APAF1 (BioGRID) [PMID 36634849]; APBB1 (BioGRID) [PMID 36634849]; APEX1 (BioGRID) [PMID 36634849]; APLP1 (IntAct/BioGRID) [PMID 21900206]; APOA1 (IntAct/BioGRID) [PMID 28887769, 31270237]; APOBEC3A (BioGRID) [PMID 18614564]; APOE (IntAct/BioGRID) [PMID 26921451, 28887769, 31270237]; APP (IntAct/BioGRID/HPRD) [PMID 7568089, 9163350, 18769546, 21832049, 25241761, 32814053]; APPL2 (BioGRID) [PMID 36634849]; AQR (BioGRID) [PMID 36634849]; ARFGAP1 (IntAct) [PMID 32814053]; ARFGAP3 (IntAct) [PMID 32814053]; ARHGAP1 (BioGRID) [PMID 36634849].
SNCA interacts with ARHGAP15 (BioGRID) [PMID 18541383]; ARHGAP21 (BioGRID) [PMID 36634849]; ARHGAP35 (BioGRID) [PMID 36634849]; ARL16 (IntAct) [PMID 32814053]; ARMT1 (BioGRID) [PMID 36634849]; ARPC4 (BioGRID) [PMID 36634849]; ARPP19 (BioGRID) [PMID 17893145]; ARRB1 (BioGRID) [PMID 20448034]; ARSA (BioGRID) [PMID 31312839]; ASB13 (IntAct) [PMID 32814053]; ASNS (BioGRID) [PMID 36634849]; ATAD1 (BioGRID) [PMID 36230952]; ATF3 (IntAct) [PMID 32814053]; ATG10 (IntAct) [PMID 32814053]; ATG5 (IntAct) [PMID 20417604]; ATL1 (BioGRID) [PMID 36634849]; ATP1A3 (BioGRID) [PMID 31686426]; ATXN1 (IntAct/BioGRID) [PMID 25959826]; BAD (IntAct/BioGRID/HPRD) [PMID 10407019, 15978696, 31980649]; BAG5 (BioGRID) [PMID 21358815]; BAG6 (IntAct) [PMID 32814053]; BASP1 (BioGRID) [PMID 31686426]; BAX (IntAct/BioGRID) [PMID 25241761, 32814053]; BCL2L1 (IntAct/HPRD) [PMID 11742726, 32814053]; BDH2 (BioGRID) [PMID 17893145, 36634849].
SNCA interacts with BICD2 (BioGRID) [PMID 28718761]; BIN1 (BioGRID) [PMID 36634849]; BIRC5 (IntAct) [PMID 32814053]; BMI1 (BioGRID) [PMID 33157086]; BOLA2 (BioGRID) [PMID 33961781]; BOLA2B (BioGRID) [PMID 33961781]; BRK1 (IntAct) [PMID 32814053]; C6orf141 (IntAct) [PMID 32814053]; CACYBP (BioGRID) [PMID 33049998]; CADPS (BioGRID) [PMID 36634849]; CALD1 (BioGRID) [PMID 36634849]; CALM1 (IntAct/BioGRID/HPRD) [PMID 12358748, 12610000, 18614564]; CALM2 (IntAct/BioGRID/HPRD) [PMID 12358748, 12610000, 18614564, 32814053]; CALM3 (IntAct/BioGRID/HPRD) [PMID 12358748, 12610000, 18614564]; CALU (IntAct/BioGRID) [PMID 31980649]; CAMK2G (BioGRID) [PMID 31686426, 36634849]; CAMKK1 (IntAct) [PMID 32814053]; CAP1 (BioGRID) [PMID 36634849]; CASP6 (IntAct) [PMID 32814053]; CAV1 (BioGRID) [PMID 21693152]; CBX3 (BioGRID) [PMID 36634849]; CBX4 (BioGRID) [PMID 21256122]; CD2BP2 (BioGRID) [PMID 36634849]; CDC42 (BioGRID) [PMID 36634849]; CDC42BPB (BioGRID) [PMID 36634849].
SNCA interacts with CDC42EP2 (BioGRID) [PMID 18541383]; CDC42EP3 (BioGRID) [PMID 18541383]; CDC42SE1 (BioGRID) [PMID 18541383]; CDC73 (BioGRID) [PMID 36634849]; CDK12 (BioGRID) [PMID 36634849]; CDK13 (BioGRID) [PMID 36634849]; CDK4 (IntAct/BioGRID) [PMID 21900206]; CDK6 (BioGRID) [PMID 36634849]; CELF1 (BioGRID) [PMID 36634849]; CELF2 (BioGRID) [PMID 36634849]; CENPF (BioGRID) [PMID 36634849]; CENPV (IntAct/BioGRID) [PMID 32814053, 36634849]; CEP295 (IntAct/BioGRID) [PMID 26496610]; CFTR (IntAct) [PMID 36012204]; CGRRF1 (IntAct/BioGRID) [PMID 26496610]; CHAMP1 (BioGRID) [PMID 36634849]; CHMP1A (IntAct) [PMID 32814053]; CHMP4B (BioGRID) [PMID 36634849]; CHMP5 (BioGRID) [PMID 22863883]; CHRM5 (IntAct/BioGRID) [PMID 28298427]; CIP2A (BioGRID) [PMID 36634849]; CKB (BioGRID) [PMID 36634849]; CLASP1 (BioGRID) [PMID 36634849]; CLIC4 (BioGRID) [PMID 36634849]; CLPP (IntAct/BioGRID) [PMID 30877431, 32814053].
SNCA interacts with CLTC (BioGRID) [PMID 18614564]; CLU (IntAct/BioGRID) [PMID 28887769, 31270237, 33003328]; CMBL (IntAct/BioGRID) [PMID 26496610, 36634849]; CMPK1 (BioGRID) [PMID 36634849]; CNN2 (BioGRID) [PMID 36634849]; CNN3 (BioGRID) [PMID 36634849]; CNP (BioGRID) [PMID 36634849]; COL25A1 (HPRD) [PMID 15522881]; COL7A1 (IntAct/BioGRID) [PMID 26496610]; COPA (BioGRID) [PMID 36634849]; COPB1 (BioGRID) [PMID 36634849]; COPS3 (IntAct) [PMID 32814053]; CORO1C (BioGRID) [PMID 36634849]; CRACD (BioGRID) [PMID 36634849]; CRIP2 (BioGRID) [PMID 36634849]; CRLF3 (IntAct) [PMID 32814053]; CRYAB (BioGRID) [PMID 15236975, 20197038, 21905118, 32430178]; CSK (BioGRID) [PMID 36634849]; CSNK1A1 (BioGRID) [PMID 10617630, 16959772, 20203178]; CSNK1D (IntAct/BioGRID/HPRD) [PMID 10617630, 16618118, 25241761, 32814053]; CSNK2A1 (IntAct/BioGRID/HPRD) [PMID 10617630, 15033366, 19576176]; CSNK2A2 (HPRD) [PMID 10617630]; CSNK2B (BioGRID) [PMID 11744621]; CTNNA1 (BioGRID) [PMID 36634849]; CTNNB1 (BioGRID) [PMID 36634849].
SNCA interacts with CTNNBL1 (BioGRID) [PMID 36634849]; CTNND1 (BioGRID) [PMID 18541383]; CTPS1 (BioGRID) [PMID 36634849]; CTSD (BioGRID) [PMID 25617759]; CTTN (BioGRID) [PMID 36634849]; CUL2 (BioGRID) [PMID 36634849]; CYCS (IntAct/HPRD) [PMID 10506125, 32814053]; CYFIP1 (BioGRID) [PMID 36634849]; DARS1 (IntAct/BioGRID) [PMID 31980649]; DBNL (BioGRID) [PMID 36634849]; DCLK1 (IntAct) [PMID 31748376]; DCP1A (IntAct/BioGRID) [PMID 31980649]; DCP2 (IntAct/BioGRID) [PMID 31980649]; DDX17 (BioGRID) [PMID 36634849]; DDX18 (BioGRID) [PMID 36634849]; DDX3X (BioGRID) [PMID 36634849]; DDX42 (BioGRID) [PMID 36634849]; DDX6 (IntAct/BioGRID) [PMID 31980649]; DEAF1 (IntAct) [PMID 32814053]; DGUOK (BioGRID) [PMID 26186194, 33961781]; DHCR24 (IntAct/BioGRID) [PMID 26496610]; DHX29 (BioGRID) [PMID 36634849]; DHX9 (BioGRID) [PMID 36634849]; DIP2B (BioGRID) [PMID 36634849]; DIS3 (BioGRID) [PMID 36634849].
SNCA interacts with DLX3 (IntAct) [PMID 32814053]; DMTN (BioGRID) [PMID 18541383]; DMXL2 (BioGRID) [PMID 36634849]; DNAAF2 (IntAct/BioGRID) [PMID 26186194, 28514442, 33961781]; DNAJB1 (BioGRID) [PMID 17012257, 31686426, 36634849]; DNAJC5 (IntAct/BioGRID) [PMID 29997244]; DOCK7 (IntAct/BioGRID) [PMID 21900206]; DPM1 (BioGRID) [PMID 36634849]; DRG1 (BioGRID) [PMID 36634849]; DRG2 (BioGRID) [PMID 36634849]; DSP (IntAct/BioGRID) [PMID 31980649]; DST (BioGRID) [PMID 36634849]; DVL1 (BioGRID) [PMID 36634849]; DVL2 (BioGRID) [PMID 36634849]; DVL3 (BioGRID) [PMID 36634849]; DYNC1H1 (IntAct/BioGRID) [PMID 17893145, 26496610]; DYNC1LI1 (BioGRID) [PMID 36634849]; DYNC1LI2 (BioGRID) [PMID 36634849]; DYNLL1 (IntAct/BioGRID) [PMID 18614564, 26496610]; DYRK1A (BioGRID) [PMID 16959772]; E2F8 (IntAct) [PMID 32814053]; ECPAS (BioGRID) [PMID 36634849]; EDC3 (IntAct/BioGRID) [PMID 31980649, 36634849]; EDC4 (IntAct/BioGRID) [PMID 31980649, 36634849]; EED (IntAct) [PMID 32814053].
SNCA interacts with EEF1A1 (IntAct/BioGRID) [PMID 21900206, 36634849]; EEF1A2 (BioGRID) [PMID 36634849]; EEF1D (BioGRID) [PMID 36634849]; EFTUD2 (IntAct/BioGRID) [PMID 26496610]; EGFR (IntAct/BioGRID) [PMID 24658140, 25402006, 31980649]; EIF2A (BioGRID) [PMID 36634849]; EIF2AK2 (BioGRID) [PMID 36634849]; EIF2S1 (BioGRID) [PMID 36634849]; EIF3D (BioGRID) [PMID 36634849]; EIF3G (IntAct/BioGRID) [PMID 21900206]; EIF4B (BioGRID) [PMID 36634849]; EIF4G3 (BioGRID) [PMID 36634849]; EIF4H (BioGRID) [PMID 36634849]; EIF5A (BioGRID) [PMID 36634849]; EIF5B (BioGRID) [PMID 36634849]; ELAVL1 (BioGRID) [PMID 36634849]; ELK1 (BioGRID/HPRD) [PMID 11279280]; ELL2 (IntAct) [PMID 32814053]; ENAH (BioGRID) [PMID 36634849]; ENC1 (BioGRID) [PMID 17893145]; ENKUR (IntAct) [PMID 32814053]; ENSA (BioGRID) [PMID 17893145, 18973346]; EPB41L1 (BioGRID) [PMID 36634849]; EPB41L3 (BioGRID) [PMID 36634849]; EPB41L5 (BioGRID) [PMID 36634849].
SNCA interacts with ESYT1 (BioGRID) [PMID 36634849]; EXOC5 (IntAct/BioGRID) [PMID 32814053, 36634849]; EXOSC6 (BioGRID) [PMID 36634849]; EZR (BioGRID) [PMID 36634849]; FABP3 (BioGRID) [PMID 31686426]; FABP7 (BioGRID) [PMID 36634849]; FAF2 (BioGRID) [PMID 36634849]; FARP1 (BioGRID) [PMID 36634849]; FASN (IntAct/BioGRID) [PMID 31980649]; FBXL5 (BioGRID) [PMID 31167929]; FBXO2 (IntAct/BioGRID) [PMID 31980649]; FBXW7 (BioGRID) [PMID 26033182]; FEN1 (BioGRID) [PMID 36634849]; FERMT2 (BioGRID) [PMID 36634849]; FEZ2 (IntAct) [PMID 32814053]; FGR (HPRD) [PMID 12096713]; FHL1 (BioGRID) [PMID 36634849]; FKBP1A (IntAct) [PMID 32814053]; FKBP3 (BioGRID) [PMID 36634849]; FKBP4 (BioGRID) [PMID 17893145, 36634849]; FLNA (BioGRID) [PMID 36634849]; FLNB (BioGRID) [PMID 36634849]; FMR1 (IntAct/BioGRID) [PMID 26496610]; FOXR1 (IntAct) [PMID 32814053]; FSD1 (BioGRID) [PMID 26186194, 33961781].
SNCA interacts with FTL (IntAct) [PMID 32814053]; FXR1 (IntAct/BioGRID) [PMID 26496610, 36634849]; FXR2 (IntAct/BioGRID) [PMID 26496610]; FYN (IntAct/BioGRID/HPRD) [PMID 11078745, 11162638, 15033366, 28923922, 32814053, 36634849]; G3BP1 (BioGRID) [PMID 36634849]; GABARAPL1 (BioGRID) [PMID 18541383]; GABRA1 (BioGRID) [PMID 31686426]; GAPDH (IntAct/BioGRID) [PMID 15673432, 21900206]; GBA1 (BioGRID) [PMID 21653695, 23266198]; GCN1 (BioGRID) [PMID 36634849]; GEMIN4 (BioGRID) [PMID 36634849]; GFPT1 (BioGRID) [PMID 36634849]; GLO1 (BioGRID) [PMID 36634849]; GLOD4 (BioGRID) [PMID 36634849]; GMPS (BioGRID) [PMID 36634849]; GNAL (BioGRID) [PMID 36634849]; GNAO1 (BioGRID) [PMID 36634849]; GNB1 (IntAct/BioGRID) [PMID 18614564]; GNB2 (IntAct/BioGRID) [PMID 18614564, 32814053]; GNL1 (BioGRID) [PMID 36634849]; GNPDA1 (BioGRID) [PMID 36634849]; GPC4 (BioGRID) [PMID 36634849]; GPM6A (BioGRID) [PMID 33961781]; GPRIN1 (BioGRID) [PMID 36634849]; GRIN2B (BioGRID) [PMID 33000527].
SNCA interacts with GRIP1 (BioGRID) [PMID 36634849]; GRK1 (BioGRID) [PMID 10852916]; GRK2 (BioGRID/HPRD) [PMID 10617630, 17893145]; GRK5 (BioGRID/HPRD) [PMID 10617630, 10852916]; GRK6 (BioGRID/HPRD) [PMID 10852916]; GSK3B (IntAct/BioGRID) [PMID 21985244, 36634849]; GSTM2 (BioGRID) [PMID 36634849]; GSTM3 (BioGRID) [PMID 36634849]; GTF2A1 (BioGRID) [PMID 36634849]; GTPBP1 (BioGRID) [PMID 36634849]; H1-1 (BioGRID) [PMID 16854430]; H1-2 (BioGRID) [PMID 16854430]; H2AX (BioGRID) [PMID 33961781, 36634849]; H3C1 (IntAct/BioGRID) [PMID 32814053, 36634849]; H3C10 (IntAct/BioGRID) [PMID 32814053, 36634849]; H3C11 (IntAct/BioGRID) [PMID 32814053, 36634849]; H3C12 (IntAct/BioGRID) [PMID 32814053, 36634849]; H3C13 (IntAct/BioGRID) [PMID 16959795, 32814053]; H3C14 (IntAct/BioGRID) [PMID 16959795, 32814053]; H3C15 (IntAct/BioGRID) [PMID 16959795, 32814053]; H3C2 (IntAct/BioGRID) [PMID 32814053, 36634849]; H3C3 (IntAct/BioGRID) [PMID 32814053, 36634849]; H3C4 (IntAct/BioGRID) [PMID 32814053, 36634849]; H3C6 (IntAct/BioGRID) [PMID 32814053, 36634849]; H3C7 (IntAct/BioGRID) [PMID 32814053, 36634849].
SNCA interacts with H3C8 (IntAct/BioGRID) [PMID 32814053, 36634849]; HACD3 (BioGRID) [PMID 36634849]; HAT1 (BioGRID) [PMID 36634849]; HAX1 (BioGRID) [PMID 26186194, 33961781]; HBB (BioGRID) [PMID 31686426]; HBS1L (BioGRID) [PMID 36634849]; HCFC1 (BioGRID) [PMID 36634849]; HCLS1 (IntAct/BioGRID) [PMID 28514442, 33961781]; HDAC10 (IntAct) [PMID 32814053]; HDAC6 (BioGRID) [PMID 32655357]; HDLBP (BioGRID) [PMID 36634849]; HEATR1 (BioGRID) [PMID 36634849]; HERC5 (IntAct/BioGRID) [PMID 26496610]; HERPUD1 (BioGRID) [PMID 20604806]; HES4 (IntAct) [PMID 32814053]; HINT1 (BioGRID) [PMID 36634849]; HK1 (IntAct/BioGRID) [PMID 28514442, 33961781]; HNRNPA0 (BioGRID) [PMID 36634849]; HNRNPA1 (BioGRID) [PMID 36634849]; HNRNPA2B1 (BioGRID) [PMID 36634849]; HNRNPC (BioGRID) [PMID 36634849]; HNRNPD (BioGRID) [PMID 36634849]; HNRNPF (BioGRID) [PMID 36634849]; HNRNPH1 (BioGRID) [PMID 26760575]; HNRNPH2 (BioGRID) [PMID 36634849].
SNCA interacts with HNRNPK (BioGRID) [PMID 36634849]; HNRNPLL (IntAct) [PMID 32814053]; HNRNPR (BioGRID) [PMID 36634849]; HNRNPU (BioGRID) [PMID 36634849]; HOXC4 (IntAct) [PMID 32814053]; HP1BP3 (BioGRID) [PMID 36634849]; HPRT1 (BioGRID) [PMID 22863883]; HSD17B12 (BioGRID) [PMID 36634849]; HSD17B4 (BioGRID) [PMID 17893145]; HSP90AA1 (BioGRID) [PMID 19759002, 33049998]; HSPA1A (IntAct/BioGRID) [PMID 19875982, 21985244, 31980649]; HSPA1B (IntAct/BioGRID) [PMID 19875982, 21985244, 31980649]; HSPA1L (IntAct/BioGRID) [PMID 26496610]; HSPA4 (IntAct/BioGRID) [PMID 14711827, 17010992, 17012257, 21358815, 21832061, 21985244 and 1 more]; HSPA4L (IntAct/BioGRID) [PMID 31980649, 36634849]; HSPA5 (IntAct/BioGRID) [PMID 31980649]; HSPA7 (BioGRID) [PMID 19875982, 31980649]; HSPA8 (IntAct/BioGRID) [PMID 17893145, 21832061, 22776201, 22843682, 31980649]; HSPA9 (IntAct/BioGRID) [PMID 31980649]; HSPB1 (IntAct/BioGRID) [PMID 19651786, 21905118, 31980649]; HSPB2 (BioGRID) [PMID 21905118]; HSPB6 (BioGRID) [PMID 21905118]; HSPB8 (BioGRID) [PMID 21905118]; HSPH1 (IntAct/BioGRID) [PMID 31980649]; HTR1A (BioGRID) [PMID 20664530].
SNCA interacts with HTT (IntAct) [PMID 22119730]; HYLS1 (BioGRID) [PMID 18614564]; IAPP (BioGRID) [PMID 29536165]; IARS1 (IntAct/BioGRID) [PMID 18541383, 31980649]; IDH2 (BioGRID) [PMID 35527145]; IDH3B (BioGRID) [PMID 36634849]; IFI35 (IntAct) [PMID 32814053]; IFT74 (BioGRID) [PMID 36634849]; IGF2BP1 (BioGRID) [PMID 36634849]; IGF2BP3 (BioGRID) [PMID 36634849]; IGH (BioGRID) [PMID 31270237]; IGHV3-23 (IntAct) [PMID 31270237]; ILF3 (IntAct/BioGRID) [PMID 26496610]; ILK (BioGRID) [PMID 36634849]; ILVBL (BioGRID) [PMID 36634849]; INA (IntAct/BioGRID) [PMID 32814053, 36634849]; INPP5F (BioGRID) [PMID 36634849]; INTS1 (BioGRID) [PMID 36634849]; IPO4 (BioGRID) [PMID 36634849]; IPO5 (BioGRID) [PMID 36634849]; IPO7 (BioGRID) [PMID 36634849]; IQGAP2 (BioGRID) [PMID 36634849]; IQSEC1 (IntAct) [PMID 32814053]; IST1 (BioGRID) [PMID 36634849]; ITGB1BP1 (IntAct) [PMID 32814053].
SNCA interacts with JPT1 (BioGRID) [PMID 36634849]; JUP (BioGRID) [PMID 36634849]; KATNB1 (BioGRID) [PMID 36634849]; KIAA1191 (BioGRID) [PMID 18541383]; KIF21A (BioGRID) [PMID 36634849]; KIF2A (BioGRID) [PMID 11744621, 36634849]; KIF3A (BioGRID) [PMID 36634849]; KIF5B (BioGRID) [PMID 36634849]; KLC1 (BioGRID) [PMID 17893145]; KLC2 (BioGRID) [PMID 36634849]; KLF15 (IntAct) [PMID 32814053]; KLHL20 (IntAct) [PMID 32814053]; KLK6 (IntAct/BioGRID/HPRD) [PMID 12928483, 32814053]; KMT5A (IntAct) [PMID 31980649]; KPNA2 (BioGRID) [PMID 36634849]; KPNA5 (BioGRID) [PMID 36634849]; KRT13 (BioGRID) [PMID 36634849]; KRT31 (BioGRID) [PMID 36634849]; KRTAP9-2 (IntAct) [PMID 32814053]; L3MBTL3 (IntAct) [PMID 32814053]; LAMP2 (BIND/IntAct/BioGRID) [PMID 15333840, 32814053]; LAMTOR4 (IntAct/BioGRID) [PMID 26496610]; LARP1 (BioGRID) [PMID 36634849]; LARS1 (BioGRID) [PMID 36634849]; LASP1 (BioGRID) [PMID 36634849].
SNCA interacts with LCMT2 (IntAct/BioGRID) [PMID 26496610]; LCN2 (IntAct) [PMID 20340160]; LDHAL6B (IntAct) [PMID 32814053]; LDLR (BioGRID) [PMID 31686426]; LGALS3 (BioGRID) [PMID 30404831]; LHX5 (IntAct) [PMID 32814053]; LHX6 (IntAct) [PMID 32814053]; LIG1 (BioGRID) [PMID 31686426]; LNX1 (IntAct) [PMID 32814053]; LNX2 (IntAct) [PMID 32814053]; LRRC59 (BioGRID) [PMID 36634849]; LRRK2 (IntAct/BioGRID) [PMID 19878656, 23183827]; LSM4 (BioGRID) [PMID 36634849]; LSM8 (IntAct) [PMID 32814053]; LSS (BioGRID) [PMID 36634849]; LUC7L (IntAct/BioGRID) [PMID 31980649]; LYN (IntAct/HPRD) [PMID 12096713, 32814053]; MACF1 (BioGRID) [PMID 36634849]; MACROH2A1 (BioGRID) [PMID 36634849]; MACROH2A2 (BioGRID) [PMID 36634849]; MAGEC3 (IntAct) [PMID 32814053]; MAGED2 (BioGRID) [PMID 36634849]; MAN2C1 (IntAct/BioGRID) [PMID 28514442, 33961781]; MANF (IntAct) [PMID 32814053]; MAP1B (BioGRID/HPRD) [PMID 10764738, 36634849].
SNCA interacts with MAP1LC3A (BioGRID) [PMID 22411133, 30647813]; MAP1LC3B (IntAct/BioGRID) [PMID 20417604, 34084775]; MAP2 (BioGRID) [PMID 36634849]; MAP4 (BioGRID) [PMID 36634849]; MAPK1 (BioGRID/HPRD) [PMID 11279280, 12121974]; MAPK3 (BioGRID) [PMID 12121974]; MAPK8 (BioGRID) [PMID 12121974]; MAPK8IP1 (HPRD) [PMID 11790792]; MAPRE1 (BioGRID) [PMID 36634849]; MAPT (IntAct/BioGRID/HPRD) [PMID 10464279, 15904919, 17408955, 21127069, 21985244, 32291284 and 3 more]; MCM2 (BioGRID) [PMID 36634849]; MCM5 (IntAct/BioGRID) [PMID 26496610, 36634849]; MCTS1 (BioGRID) [PMID 36634849]; MEF2D (BioGRID) [PMID 18541383]; MEST (BioGRID) [PMID 36634849]; METTL27 (IntAct) [PMID 32814053]; MGARP (IntAct) [PMID 32814053]; MICAL1 (IntAct) [PMID 18614564]; MIF (BioGRID) [PMID 36634849]; MPND (IntAct) [PMID 32814053]; MRPL3 (BioGRID) [PMID 36634849]; MRPS22 (IntAct/BioGRID) [PMID 31980649]; MRPS33 (IntAct/BioGRID) [PMID 31980649]; MRTFA (IntAct) [PMID 32814053]; MSH2 (BioGRID) [PMID 36634849].
SNCA interacts with MSH6 (BioGRID) [PMID 36634849]; MSN (BioGRID) [PMID 36634849]; MSRB2 (IntAct) [PMID 32814053]; MSX2 (BioGRID) [PMID 35356984]; MT-CO1 (BioGRID) [PMID 17893145]; MT-CO3 (IntAct/HPRD) [PMID 12059041]; MT2A (IntAct) [PMID 32814053]; MTA1 (BioGRID) [PMID 36634849]; MTF2 (IntAct) [PMID 32814053]; MTREX (IntAct/BioGRID) [PMID 26496610]; MYBBP1A (BioGRID) [PMID 36634849]; MYEF2 (BioGRID) [PMID 36634849]; MYH10 (BioGRID) [PMID 36634849]; MYH9 (BioGRID) [PMID 36634849]; MYO1B (BioGRID) [PMID 36634849]; MYO1C (BioGRID) [PMID 36634849]; NAP1L1 (BioGRID) [PMID 36634849]; NAP1L4 (BioGRID) [PMID 36634849]; NAPA (BioGRID) [PMID 36634849]; NAT10 (BioGRID) [PMID 36634849]; NAV1 (BioGRID) [PMID 36634849]; NBEA (BioGRID) [PMID 36634849]; NCAPG (BioGRID) [PMID 36634849]; NCBP1 (IntAct/BioGRID) [PMID 26496610]; NCBP2 (IntAct/BioGRID) [PMID 26496610].
SNCA interacts with NCL (BioGRID) [PMID 36634849]; NDFIP1 (BioGRID) [PMID 27173227]; NDUFB6 (BioGRID) [PMID 18614564]; NDUFS8 (BioGRID) [PMID 36634849]; NEDD4 (BioGRID) [PMID 21953697, 24831002, 34831478, 35773260]; NEDD4L (BioGRID) [PMID 24831002, 30021006, 36634849]; NEFM (BioGRID) [PMID 36634849]; NES (BioGRID) [PMID 36634849]; NME4 (IntAct) [PMID 32814053]; NONO (BioGRID) [PMID 36634849]; NOP56 (BioGRID) [PMID 36634849]; NOS1AP (IntAct/BioGRID) [PMID 26496610]; NOSIP (BioGRID) [PMID 36634849]; NPM1 (BioGRID) [PMID 36634849]; NRGN (BioGRID) [PMID 25446004]; NTRK2 (BioGRID) [PMID 28923922]; NUDT21 (BioGRID) [PMID 36634849]; NUFIP1 (BioGRID) [PMID 26186194, 33961781]; NUMA1 (BioGRID) [PMID 36634849]; NUP107 (BioGRID) [PMID 36634849]; NUP214 (BioGRID) [PMID 36634849]; NUP85 (BioGRID) [PMID 36634849]; NVL (IntAct) [PMID 32814053]; NXF1 (BioGRID) [PMID 36634849]; OBI1 (BioGRID) [PMID 36634849].
SNCA interacts with OLA1 (BioGRID) [PMID 36634849]; OOSP2 (IntAct) [PMID 32814053]; OSBPL8 (BioGRID) [PMID 36634849]; OTUB1 (IntAct) [PMID 32814053]; OTUD7B (IntAct) [PMID 32814053]; P3H1 (IntAct/BioGRID) [PMID 26496610]; PACS1 (IntAct) [PMID 32814053]; PAK1 (BioGRID) [PMID 36634849]; PAK3 (BioGRID) [PMID 18541383]; PAK4 (IntAct) [PMID 32814053]; PARK7 (IntAct/DIP/BioGRID) [PMID 15502874, 15935068, 25058424]; PARP1 (BioGRID) [PMID 36634849]; PARP11 (IntAct) [PMID 32814053]; PARVA (BioGRID) [PMID 36634849]; PATJ (IntAct/BioGRID) [PMID 26496610]; PBRM1 (BioGRID) [PMID 36634849]; PCLO (BioGRID) [PMID 36634849]; PCMT1 (BioGRID) [PMID 36634849]; PCMTD2 (IntAct) [PMID 32814053]; PCNP (BioGRID) [PMID 36634849]; PDE4DIP (IntAct/BioGRID) [PMID 21900206]; PDIA2 (BioGRID) [PMID 27142583]; PDZK1IP1 (IntAct) [PMID 32814053]; PEA15 (BioGRID) [PMID 36634849]; PEBP1 (BioGRID) [PMID 36634849].
SNCA interacts with PELP1 (BioGRID) [PMID 17893145]; PEPD (BioGRID) [PMID 36634849]; PFDN2 (BioGRID) [PMID 17893145]; PHGDH (BioGRID) [PMID 36147463]; PHIP (BioGRID) [PMID 36634849]; PIAS1 (IntAct) [PMID 32814053]; PIN1 (BioGRID) [PMID 16365047]; PINK1 (BioGRID) [PMID 19167501, 27334109]; PLCB1 (BioGRID) [PMID 15605986]; PLCB2 (BioGRID) [PMID 15641770]; PLCG1 (BioGRID) [PMID 36634849]; PLD1 (BioGRID/HPRD) [PMID 11821392]; PLEKHG7 (IntAct) [PMID 32814053]; PLIN3 (BioGRID) [PMID 36634849]; PLK1 (BioGRID) [PMID 19889641]; PLK2 (BioGRID) [PMID 19889641, 22988096, 34234930]; PLK3 (BioGRID) [PMID 19889641]; PNKP (BioGRID) [PMID 36634849]; POLB (BioGRID) [PMID 36634849]; POLR2A (BioGRID) [PMID 36634849]; POLR2H (IntAct/BioGRID) [PMID 26496610]; POLR2L (IntAct/BioGRID) [PMID 26496610]; PPIA (IntAct/BioGRID) [PMID 31980649]; PPIL3 (IntAct/BioGRID) [PMID 26496610]; PPIP5K2 (BioGRID) [PMID 36634849].
SNCA interacts with PPP1CA (IntAct/BioGRID) [PMID 18614564]; PPP2R1A (BioGRID) [PMID 36634849]; PPP2R1B (BioGRID) [PMID 36634849]; PPP2R5C (BioGRID) [PMID 36634849]; PPP3CA (BioGRID) [PMID 29409956]; PPP4R3A (BioGRID) [PMID 36634849]; PPP6R3 (BioGRID) [PMID 36634849]; PRDX1 (BioGRID) [PMID 17893145]; PRDX2 (BioGRID) [PMID 36634849]; PRDX3 (IntAct/BioGRID) [PMID 26496610]; PREP (BioGRID) [PMID 25555914]; PRKAR2A (BioGRID) [PMID 36634849]; PRKAR2B (BioGRID) [PMID 36634849]; PRKCA (IntAct) [PMID 32814053]; PRKCD (BioGRID) [PMID 15978696]; PRKCE (IntAct/HPRD) [PMID 10407019, 32814053]; PRKN (IntAct/BioGRID/HPRD) [PMID 11588587, 16714300, 18195004, 19651786, 25861987, 32814053]; PRKRA (BioGRID) [PMID 36634849]; PRPF19 (IntAct/BioGRID) [PMID 26496610]; PRPF40A (IntAct) [PMID 32814053]; PRPF6 (BioGRID) [PMID 36634849]; PRPF8 (BioGRID) [PMID 36634849]; PRPH (BioGRID) [PMID 36634849]; PRPS1 (BioGRID) [PMID 36634849]; PRSS1 (IntAct/BioGRID) [PMID 26496610, 31270237].
SNCA interacts with PRUNE1 (BioGRID) [PMID 36634849]; PSAP (BioGRID) [PMID 22939629]; PSIP1 (BioGRID) [PMID 36634849]; PSMC1 (IntAct) [PMID 32814053]; PSMC3 (IntAct/BioGRID) [PMID 12551928, 15591046, 32814053]; PSMD3 (BioGRID) [PMID 36634849]; PSMD5 (BioGRID) [PMID 36634849]; PSPC1 (BioGRID) [PMID 36634849]; PTBP1 (BioGRID) [PMID 36634849]; PTGES3L-AARSD1 (BioGRID) [PMID 36634849]; PTK2B (HPRD) [PMID 12096713]; PTPN23 (BioGRID) [PMID 36634849]; PXN (BioGRID) [PMID 36634849]; PYGL (BioGRID) [PMID 36634849]; RAB10 (BioGRID) [PMID 36634849]; RAB1B (BioGRID) [PMID 36634849]; RAB3A (BioGRID) [PMID 15207266, 15854772, 31686426]; RAB3B (BioGRID) [PMID 36634849]; RAB3GAP2 (BioGRID) [PMID 36634849]; RAB5A (BioGRID) [PMID 15207266]; RAB8A (IntAct/BioGRID) [PMID 15207266, 24983211]; RABAC1 (IntAct/BioGRID) [PMID 21798244]; RABGEF1 (IntAct) [PMID 32814053]; RAC1 (BioGRID) [PMID 36634849]; RACK1 (BioGRID) [PMID 36634849].
SNCA interacts with RAD50 (BioGRID) [PMID 36634849]; RALGDS (BioGRID) [PMID 20448034]; RAN (IntAct/BioGRID) [PMID 32814053, 36634849]; RANBP1 (BioGRID) [PMID 36634849]; RANGAP1 (BioGRID) [PMID 36634849]; RAPH1 (BioGRID) [PMID 36634849]; RAPSN (IntAct) [PMID 32814053]; RARA (BioGRID) [PMID 36634849]; RARS1 (IntAct/BioGRID) [PMID 31980649]; RAVER1 (BioGRID) [PMID 36634849]; RBM11 (IntAct) [PMID 32814053]; RBM14 (BioGRID) [PMID 36634849]; RBSN (BioGRID) [PMID 36634849]; RCC2 (BioGRID) [PMID 36634849]; RCN1 (IntAct/BioGRID) [PMID 31980649]; RDX (BioGRID) [PMID 36634849]; RHOA (IntAct/BioGRID) [PMID 31980649]; RIC8A (BioGRID) [PMID 36634849]; RNF10 (IntAct/BioGRID) [PMID 18541383, 32814053]; RNF111 (IntAct) [PMID 32814053]; RNF112 (IntAct) [PMID 32814053]; RNF138 (IntAct) [PMID 32814053]; RNF168 (IntAct) [PMID 32814053]; RNF183 (IntAct) [PMID 32814053]; RNMT (BioGRID) [PMID 36634849].
SNCA interacts with RPL10 (BioGRID) [PMID 36634849]; RPL10A (BioGRID) [PMID 36634849]; RPL11 (BioGRID) [PMID 36634849]; RPL14 (BioGRID) [PMID 36634849]; RPL23 (BioGRID) [PMID 36634849]; RPL5 (BioGRID) [PMID 36634849]; RPL6 (BioGRID) [PMID 36634849]; RPL7 (BioGRID) [PMID 36634849]; RPS12 (BioGRID) [PMID 36634849]; RPS15A (BioGRID) [PMID 36634849]; RPS16 (BioGRID) [PMID 36634849]; RPS2 (BioGRID) [PMID 36634849]; RPS27A (BioGRID/HPRD) [PMID 11603807, 36497031]; RPS3 (BioGRID) [PMID 36634849]; RPS3A (BioGRID) [PMID 36634849]; RPS4X (BioGRID) [PMID 36634849]; RPS7 (IntAct/BioGRID) [PMID 18614564]; RRAS2 (IntAct/BioGRID) [PMID 26496610]; RREB1 (IntAct/BioGRID) [PMID 26496610]; RRP12 (BioGRID) [PMID 36634849]; RSL1D1 (BioGRID) [PMID 36634849]; RTN4 (BioGRID) [PMID 36634849]; RUFY3 (BioGRID) [PMID 36634849]; RUVBL1 (BioGRID) [PMID 36634849]; RUVBL2 (BioGRID) [PMID 36634849].
SNCA interacts with RYBP (IntAct) [PMID 32814053]; S100A9 (BioGRID) [PMID 29866153]; SACS (BioGRID) [PMID 36634849]; SAP30 (IntAct) [PMID 32814053]; SAP30BP (BioGRID) [PMID 17893145]; SART3 (IntAct/BioGRID) [PMID 31980649, 36634849]; SCCPDH (BioGRID) [PMID 36634849]; SCRIB (BioGRID) [PMID 36634849]; SCYL1 (BioGRID) [PMID 36634849]; SDCBP (IntAct) [PMID 32814053]; SDF4 (IntAct/BioGRID) [PMID 21900206]; SEC16A (BioGRID) [PMID 36634849]; SEPTIN11 (BioGRID) [PMID 36634849]; SEPTIN2 (BioGRID) [PMID 12695511]; SEPTIN3 (BioGRID) [PMID 36634849]; SEPTIN4 (IntAct/BioGRID) [PMID 12695511, 17893145, 32814053]; SEPTIN5 (BioGRID) [PMID 36634849]; SEPTIN7 (BioGRID) [PMID 36634849]; SEPTIN9 (BioGRID) [PMID 36634849]; SERF1A (IntAct) [PMID 22854022]; SERF1B (IntAct) [PMID 22854022]; SERPINB13 (IntAct/BioGRID) [PMID 28514442, 33961781]; SET (BioGRID) [PMID 31980649, 36634849]; SFPQ (BioGRID) [PMID 36634849]; SGPL1 (BioGRID) [PMID 36634849].
SNCA interacts with SGSM1 (IntAct) [PMID 32814053]; SGSM3 (BioGRID) [PMID 26496610]; SH3PXD2B (BioGRID) [PMID 36634849]; SIAH1 (BioGRID) [PMID 18065497, 18070888, 19224863, 27334109]; SIAH2 (BioGRID) [PMID 15064394, 18070888, 19224863, 22065755]; SKIC8 (IntAct) [PMID 32814053]; SKP1 (IntAct/BioGRID) [PMID 31167929, 31980649]; SLC25A1 (BioGRID) [PMID 36634849]; SLC6A2 (BioGRID) [PMID 17156375, 18331289]; SLC6A3 (BIND/IntAct/BioGRID/HPRD) [PMID 11292651, 12672538, 14550771, 14756560, 16216085, 22163275]; SLC6A4 (BioGRID) [PMID 16882008, 19429025]; SMARCA5 (BioGRID) [PMID 36634849]; SMARCB1 (BioGRID) [PMID 36634849]; SMC2 (BioGRID) [PMID 36634849]; SMCHD1 (BioGRID) [PMID 36634849]; SMG1 (BioGRID) [PMID 36634849]; SMS (BioGRID) [PMID 36634849]; SMU1 (IntAct/BioGRID) [PMID 26496610]; SMURF1 (IntAct) [PMID 32814053]; SMURF2 (BioGRID) [PMID 30021006]; SNAP25 (IntAct) [PMID 20798282]; SNCAIP (BIND/IntAct/DIP/BioGRID/HPRD) [PMID 10319874, 11331421, 11742726, 12044636, 14645218, 15894486 and 5 more]; SNCB (IntAct/BioGRID/HPRD) [PMID 11683992, 23630590, 32814053]; SNCG (BioGRID) [PMID 36634849]; SNRNP200 (IntAct/BioGRID) [PMID 26496610].
SNCA interacts with SNRNP40 (BioGRID) [PMID 36634849]; SNRPB (BioGRID) [PMID 36634849]; SNRPD3 (BioGRID) [PMID 36634849]; SNU13 (BioGRID) [PMID 36634849]; SNW1 (BioGRID) [PMID 36634849]; SOD1 (IntAct/BioGRID) [PMID 26643113]; SP100 (IntAct) [PMID 32814053]; SPAG8 (IntAct) [PMID 32814053]; SPAST (BioGRID) [PMID 36634849]; SPATA22 (IntAct) [PMID 32814053]; SPOCK3 (BioGRID) [PMID 36634849]; SPPL2B (IntAct) [PMID 32814053]; SPTBN1 (IntAct/BioGRID) [PMID 18614564, 22771809]; SQSTM1 (IntAct/BioGRID/HPRD) [PMID 11447312, 22411133, 31230104, 31447645, 32814053]; SRC (BioGRID) [PMID 11078745]; SRGAP3 (BioGRID) [PMID 36634849]; SRI (BioGRID) [PMID 17893145]; SRPRA (BioGRID) [PMID 36634849]; SRRM1 (IntAct/BioGRID) [PMID 26496610]; SRRT (IntAct/BioGRID) [PMID 26496610]; SRSF4 (IntAct/BioGRID) [PMID 26496610]; SSB (IntAct/BioGRID) [PMID 26496610, 36634849]; STAG1 (BioGRID) [PMID 36634849]; STAG2 (BioGRID) [PMID 36634849]; STAM2 (IntAct) [PMID 32814053].
SNCA interacts with STAMBP (BioGRID) [PMID 30021006]; STAT1 (BioGRID) [PMID 36634849]; STIP1 (BioGRID) [PMID 36634849]; STK38 (IntAct/BioGRID) [PMID 31980649]; STMN1 (BioGRID) [PMID 36634849]; STRIP1 (BioGRID) [PMID 36634849]; STT3A (BioGRID) [PMID 36634849]; STUB1 (IntAct/BioGRID) [PMID 18436529, 21358815, 32430178]; STX1A (IntAct) [PMID 20798282]; STXBP3 (BioGRID) [PMID 36634849]; SUB1 (IntAct/BioGRID) [PMID 31980649]; SUGP2 (BioGRID) [PMID 36634849]; SULT4A1 (IntAct) [PMID 32814053]; SUMO1 (BioGRID) [PMID 33444530]; SUN2 (BioGRID) [PMID 36634849]; SVIL (BioGRID) [PMID 36634849]; SYK (HPRD) [PMID 12096713]; SYMPK (IntAct) [PMID 32814053]; SYN1 (IntAct/BioGRID) [PMID 17893145, 22163275, 36634849]; SYNE1 (BioGRID) [PMID 36634849]; SYNE2 (BioGRID) [PMID 36634849]; TACC3 (IntAct) [PMID 18614564]; TAF7 (IntAct/BioGRID) [PMID 26496610]; TAGLN (BioGRID) [PMID 36634849]; TAGLN2 (BioGRID) [PMID 36634849].
SNCA interacts with TAGLN3 (BioGRID) [PMID 36634849]; TARDBP (BioGRID) [PMID 36634849]; TBCB (BioGRID) [PMID 36634849]; TBCD (BioGRID) [PMID 36634849]; TBR1 (IntAct) [PMID 32814053]; TCAF1 (BioGRID) [PMID 36634849]; TDG (IntAct) [PMID 32814053]; TEAD1 (IntAct) [PMID 32814053]; TERF2 (IntAct) [PMID 32814053]; TEX10 (BioGRID) [PMID 36634849]; TGM1 (BioGRID) [PMID 19651786]; TGS1 (IntAct/BioGRID) [PMID 26496610]; TH (HPRD) [PMID 11943812]; TIPARP (BioGRID) [PMID 35439318]; TJP1 (BioGRID) [PMID 36634849]; TLN2 (BioGRID) [PMID 36634849]; TMOD2 (BioGRID) [PMID 36634849]; TMPO (BioGRID) [PMID 36634849]; TMPRSS12 (IntAct/BioGRID) [PMID 28514442, 33961781]; TNIK (BioGRID) [PMID 36634849]; TNKS1BP1 (BioGRID) [PMID 36634849]; TNPO3 (BioGRID) [PMID 36634849]; TOLLIP (IntAct) [PMID 32814053]; TOMM20 (BioGRID) [PMID 27280685]; TOP1 (BioGRID) [PMID 36634849].
SNCA interacts with TOP2A (BioGRID) [PMID 36634849]; TOR1A (BioGRID/HPRD) [PMID 11438481]; TPD52L2 (BioGRID) [PMID 36634849]; TPP2 (BioGRID) [PMID 36634849]; TPPP (IntAct/BioGRID) [PMID 17027006, 20849899, 27671864]; TPR (BioGRID) [PMID 36634849]; TRAF6 (BioGRID) [PMID 20634198, 32984640]; TRIM21 (IntAct) [PMID 32814053]; TRIP12 (BioGRID) [PMID 36634849]; TSG101 (BioGRID) [PMID 36634849]; TTI1 (BioGRID) [PMID 36634849]; TUBA1A (BioGRID/HPRD) [PMID 11687285, 36634849]; TUBA1B (IntAct/BioGRID) [PMID 11698390, 16216085, 17893145, 32814053, 36634849]; TUBA4A (IntAct/BioGRID) [PMID 18614564]; TUBB (IntAct/BioGRID) [PMID 11698390, 18614564, 32814053]; TUBB1 (BioGRID) [PMID 16216085]; TUBB2A (BioGRID) [PMID 36634849]; TUBG1 (IntAct/BioGRID) [PMID 26496610]; TWIST2 (IntAct) [PMID 32814053]; UBA1 (IntAct) [PMID 21358815]; UBA52 (IntAct/BioGRID/HPRD) [PMID 11603807, 32814053, 36497031]; UBAC1 (IntAct) [PMID 32814053]; UBAP2L (BioGRID) [PMID 36634849]; UBB (BioGRID/HPRD) [PMID 11603807, 36497031]; UBC (IntAct/BioGRID/HPRD) [PMID 11603807, 19651786, 21358815, 36497031].
SNCA interacts with UBD (IntAct) [PMID 32814053]; UBE2D1 (IntAct) [PMID 21358815]; UBE2D2 (BioGRID) [PMID 31207024]; UBE2I (BioGRID) [PMID 21256122, 36634849]; UBE2N (BioGRID) [PMID 36634849]; UBE2W (BioGRID) [PMID 31518613]; UBR4 (BioGRID) [PMID 36634849]; UBXN1 (IntAct) [PMID 32814053]; UCHL1 (BioGRID) [PMID 33028204]; UGDH (BioGRID) [PMID 36634849]; UIMC1 (IntAct) [PMID 32814053]; UQCRC2 (BioGRID) [PMID 18614564]; USP10 (BioGRID) [PMID 30469013]; USP2 (IntAct/BioGRID) [PMID 30021006, 32814053]; USP24 (BioGRID) [PMID 36634849]; USP47 (BioGRID) [PMID 17893145]; USP7 (BioGRID) [PMID 27444016]; USP8 (BioGRID) [PMID 27444016]; USP9X (BioGRID) [PMID 22065755, 36634849]; VAMP2 (IntAct/BioGRID) [PMID 20798282, 23100443, 29608598, 31686426]; VAPB (BioGRID) [PMID 36634849]; VCAN (BioGRID) [PMID 36634849]; VDAC1 (IntAct/BioGRID) [PMID 18614564]; VDAC2 (IntAct/BioGRID) [PMID 18614564]; VHL (IntAct) [PMID 32814053].
SNCA interacts with VIM (IntAct/BioGRID) [PMID 16678164, 36634849]; VIRMA (IntAct/BioGRID) [PMID 26496610]; VPS29 (IntAct) [PMID 32814053]; VPS33A (BioGRID) [PMID 36634849]; VPS50 (BioGRID) [PMID 36634849]; VPS52 (BioGRID) [PMID 36634849]; VRK1 (BioGRID) [PMID 36634849]; WDFY3 (IntAct) [PMID 20417604]; WDR37 (BioGRID) [PMID 36634849]; WWP2 (IntAct) [PMID 32814053]; XPO1 (BioGRID) [PMID 36634849]; XPO5 (BioGRID) [PMID 36634849]; XRCC6 (BioGRID) [PMID 36634849]; XRN1 (BioGRID) [PMID 36634849]; XRN2 (BioGRID) [PMID 36634849]; YES1 (BioGRID) [PMID 36634849]; YOD1 (BioGRID) [PMID 30021006, 36682332]; YWHAB (HPRD) [PMID 10407019]; YWHAE (IntAct/BioGRID/HPRD) [PMID 10407019, 18614564]; YWHAG (IntAct/BioGRID) [PMID 18614564]; YWHAH (IntAct/HPRD) [PMID 16096643, 24895406, 32814053]; YWHAQ (BioGRID) [PMID 15280438]; YWHAZ (IntAct/BioGRID) [PMID 31980649]; ZBTB24 (IntAct) [PMID 32814053]; ZC3H11A (BioGRID) [PMID 36634849].
SNCA interacts with ZCCHC8 (IntAct/BioGRID) [PMID 26496610]; ZFYVE19 (BioGRID) [PMID 36634849]; ZMAT2 (IntAct) [PMID 32814053]; ZNF296 (IntAct) [PMID 32814053]; ZNF366 (IntAct) [PMID 32814053]; ZNF557 (IntAct) [PMID 32814053]; ZNF57 (IntAct) [PMID 32814053]; ZRANB1 (BioGRID) [PMID 30021006]; ZSCAN1 (IntAct) [PMID 32814053]; ZYX (BioGRID) [PMID 36634849].
SNCA is in a complex with PARK7 (CORUM) [PMID 15935068]; TUBB3 (CORUM) [PMID 25028513].